Organism: Homo sapiens
Source: Enrichr library ClinVar 2025
Set type: genes associated with a disease
Resource: https://www.ncbi.nlm.nih.gov/clinvar/

Genes (13):
RAD51, CHEK2, PALB2, PTEN, ARTN, BRCA1, BARD1, BRCA2, BRIP1, TGFB1, CYP17A1, ATM, RAD50

Gene set: BREAST CANCER
